cGMP metabolic process (GO:0046068)
Drosophila melanogaster, FlyEnrichr library GO Biological Process GeneRIF Predicted zscore

Set type: genes predicted for the term from their co-expression with genes already linked to it

Genes (115):
fs(1)M3, Mgtor, msk, ck, rictor, Dhc64C, vas, E(bx), asp, Top1, Brca2, Blm, sl, east, lok, Tudor-SN, CG42637, lola, CG6927, Als2, Ptp69D, Hsf, spd-2, dom, slmb,
spn-E, ago, eIF4G1, polybromo, mus101, Duox, Nup153, tor, Tak1, Top2, Jabba, grp, klar, woc, G9a, raptor, hop, Chd1, Pxt, E23, Drep2, cno, hang, ovo, rig,
Ubr3, Nup358, CycA, Art4, RhoGEF2, par-1, Ask1, Capr, Tl, Khc, Girdin, slpr, otu, gwl, Tango1, smg, SoYb, Cenp-C, Ranbp21, Cnot4, stc, Sfmbt, chif, gig, fwd,
Nedd4, nito, fs(1)N, skd, TppII, tral, rno, Mi-2, CG3632, elg1, AP-1gamma, srl, Sec16, Kdm5, Nost, Pld, Rme-8, wisp, Gug, alphaTub67C, retn, BicD, Jarid2, Lsd-2, Etl1,
dco, Acf, ssp2, g, jvl, Grip84, rdx, yem, dx, kis, PolD1, msl-1, Fs(2)Ket, Nbr, Lrrk
